Structure: antennal disc
Species: Drosophila melanogaster
Database: Alliance of Genome Resources curated wild-type expression
Description: Posterior portion of the eye-antennal disc. It gives rise to the adult antennal segments and the maxillary palp, as well as contributing to the head capsule.
Identifier: FBbt:00001767
Parent terms: is a imaginal disc; part of larval antennal segment; part of eye-antennal disc
Child terms with annotated genes: antennal disc posterior compartment (2); presumptive arista (11); presumptive first segment of antenna (5); presumptive second segment of antenna (7); presumptive third segment of antenna (9); presumptive maxillary palp (3); anterior-posterior compartment boundary of the antennal disc (4); antennal disc dorsal compartment (1)

Genes expressed here (124):
- a (arc): (third instar larval stage, in situ reporter) PMID:10790336
- AGO1 (Argonaute-1): (wandering third instar larval stage, in situ reporter)
- amos (absent MD neurons and olfactory sensilla): (prepupal stage P4, immunohistochemistry) PMID:20940227; (prepupal stage P3, immunohistochemistry) PMID:20940227; 3 more
- ap (apterous): (third instar larval stage, in situ reporter) PMID:26765103
- apt (apontic): (wandering third instar larval stage, in situ reporter)
- ase (asense): (third instar larval stage, immunohistochemistry) PMID:8565817; (third instar larval stage, RNA in situ) PMID:8565817
- ato (atonal): (third instar larval stage, RNA in situ) PMID:9716538; (pupal stage P6, in situ reporter) PMID:14706701; 2 more
- Axud1 (AXIN1 up-regulated 1): (third instar larval stage, RNA in situ) PMID:19084594
- B-H1 (BarH1): (third instar larval stage, immunohistochemistry) PMID:26765103; (late third instar larval stage, immunohistochemistry) PMID:17187773
- bab1 (bric a brac 1): (prepupal stage, in situ reporter) PMID:7910551; (third instar larval stage, in situ reporter) PMID:7910551; 3 more
- bab2 (bric a brac 2): (third instar larval stage, immunohistochemistry) PMID:26765103; (pharate adult stage, in situ reporter) PMID:23825964; 2 more
- bbg (big bang): (wandering third instar larval stage, in situ reporter) PMID:8851804; (wandering third instar larval stage, immunohistochemistry) PMID:16423565; 1 more
- Bfc (Booster for Crq): (third instar larval stage, RNA in situ) PMID:23560084
- bi (bifid): (third instar larval stage, in situ reporter) PMID:23519069; (third instar larval stage, in situ reporter) PMID:8582614
- Bili (Band4.1 inhibitor LRP interactor): (third instar larval stage, RNA in situ) PMID:19572019
- bnl (branchless): (third instar larval stage, RNA in situ) PMID:23560084
- boi (brother of ihog): (third instar larval stage, RNA in situ) PMID:23560084
- bowl (brother of odd with entrails limited): (first instar larval stage, RNA in situ) PMID:18662773; (second instar larval stage, RNA in situ) PMID:18662773; 3 more
- brk (brinker): (third instar larval stage, immunohistochemistry) PMID:20214806
- btd (buttonhead): (third instar larval stage, RNA in situ) PMID:20585625; (third instar larval stage, in situ reporter) PMID:20585625; 1 more
- capt (capulet): (wandering third instar larval stage, RNA in situ) PMID:10847682
- CG10947 (uncharacterized protein): (third instar larval stage, RNA in situ) PMID:23560084
- CG13707 (uncharacterized protein): (third instar larval stage, RNA in situ) PMID:23560084
- CG15012 (uncharacterized protein): (third instar larval stage, RNA in situ) PMID:23560084
- CG15611 (uncharacterized protein): (prepupal stage P3, RNA in situ) PMID:20851182
- CG30371 (uncharacterized protein): (third instar larval stage, RNA in situ) PMID:23560084
- CG32333 (uncharacterized protein): (third instar larval stage, RNA in situ) PMID:23560084
- CG34347 (uncharacterized protein): (third instar larval stage, transcript expression) PMID:17553483
- CG3961 (uncharacterized protein): (third instar larval stage, RNA in situ) PMID:23560084
- CG44247 (uncharacterized protein): (third instar larval stage, in situ reporter) PMID:31690598
- CG7695 (uncharacterized protein): (third instar larval stage, RNA in situ) PMID:23560084
- ChAT (Choline acetyltransferase): (third instar larval stage, in situ reporter) PMID:31690598
- chinmo (Chronologically inappropriate morphogenesis): (third instar larval stage, RNA in situ) PMID:23560084
- Cka (Connector of kinase to AP-1): (third instar larval stage, RNA in situ) PMID:23560084
- ckn (caskin): (third instar larval stage, RNA in situ) PMID:23560084
- CSN1b (COP9 signalosome subunit 1b): (third instar larval stage, RNA in situ) PMID:23560084
- ct (cut): (third instar larval stage, immunohistochemistry) PMID:17014842
- CtBP (C-terminal Binding Protein): (wandering third instar larval stage, immunohistochemistry) PMID:22019301
- Cul2 (Cullin 2): (third instar larval stage, in situ reporter) PMID:21869472
- Cul5 (Cullin 5): (third instar larval stage, immunohistochemistry) PMID:21869472
- cype (cyclope): (third instar larval stage, in situ reporter) PMID:11514451
- dac (dachshund): (third instar larval stage, immunohistochemistry) PMID:18495104; (third instar larval stage, immunohistochemistry) PMID:26765103
- dan (distal antenna): (prepupal stage, in situ reporter) PMID:15162514; (third instar larval stage, in situ reporter) PMID:15162514; 2 more
- danr (distal antenna-related): (prepupal stage, in situ reporter) PMID:15162514; (third instar larval stage, in situ reporter) PMID:15162514; 2 more
- dbr (debra): (third instar larval stage, in situ reporter) PMID:31690598
- Delta (delta): (third instar larval stage, immunohistochemistry) PMID:8330521; (third instar larval stage, in situ reporter) PMID:31690598
- Dgkepsilon (Diacyl glycerol kinase epsilon): (third instar larval stage, RNA in situ) PMID:11336805
- disco (disconnected): (early third instar larval stage, RNA in situ) PMID:17643406; (third instar larval stage, immunohistochemistry) PMID:1901263
- disco-r (disco-related): (early third instar larval stage, RNA in situ) PMID:17643406; (third instar larval stage, RNA in situ) PMID:23560084
- Dll (Distal-less): (third instar larval stage, in situ reporter) PMID:19756755; (third instar larval stage, immunohistochemistry) PMID:17014842; 9 more
- Dp (DP transcription factor): (third instar larval stage, RNA in situ) PMID:8537434
- dpp (decapentaplegic): (wandering third instar larval stage, in situ reporter) PMID:19347955; (larval stage, in situ reporter) PMID:10625538; 1 more
- dsx (doublesex): (wandering third instar larval stage, in situ reporter) PMID:20454565
- E(spl)mbeta-HLH (Enhancer of split mbeta, helix-loop-helix): (third instar larval stage, in situ reporter) PMID:17014842
- eEF2 (eukaryotic translation elongation factor 2): (third instar larval stage, in situ reporter) PMID:31690598
- Egfr (Epidermal growth factor receptor): (third instar larval stage, RNA in situ) PMID:1730394
- eIF6 (eukaryotic translation initiation factor 6): (third instar larval stage, RNA in situ) PMID:23560084
- elB (elbow B): (third instar larval stage, in situ reporter) PMID:17014842
- ems (empty spiracles): (prepupal stage P2, immunohistochemistry) PMID:20940227; (prepupal stage P1, immunohistochemistry) PMID:20940227; 2 more
- en (engrailed): (third instar larval stage, in situ reporter) PMID:8582614
- eyg (eyegone): (third instar larval stage, RNA in situ) PMID:12756177; (third instar larval stage, RNA in situ) PMID:18275947
- fru (fruitless): (third instar larval stage, in situ reporter) PMID:31690598
- fz3 (frizzled 3): (late third instar larval stage, RNA in situ) PMID:10498678
- g (garnet): (third instar larval stage, RNA in situ) PMID:10659786
- GlcT (Glucosylceramide synthase): (third instar larval stage, RNA in situ) PMID:23560084
- Hexo1 (Hexosaminidase 1): (third instar larval stage, RNA in situ) PMID:23560084
- Hipk (Homeodomain interacting protein kinase): (third instar larval stage, RNA in situ) PMID:25040100
- hth (homothorax): (early third instar larval stage, in situ reporter) PMID:17014842; (third instar larval stage, immunohistochemistry) PMID:9450936; 5 more
- inv (invected): (third instar larval stage, in situ reporter) PMID:8582614
- klu (klumpfuss): (third instar larval stage, RNA in situ) PMID:9272953; (third instar larval stage, in situ reporter) PMID:9272953
- Lim1 (LIM homeobox 1): (wandering third instar larval stage, immunohistochemistry) PMID:20040493; (embryonic stage 15, immunohistochemistry) PMID:10534618; 4 more
- lncRNA:CR43174 (long non-coding RNA:CR43174): (third instar larval stage, RNA in situ) PMID:23560084
- lncRNA:CR43857 (long non-coding RNA:CR43857): (wandering third instar larval stage, in situ reporter)
- lz (lozenge): (prepupal stage P2, immunohistochemistry) PMID:10707973; (pupal stage P6, in situ reporter) PMID:14706701; 2 more
- Mad (Mothers against dpp): (third instar larval stage, immunohistochemistry) PMID:20214806
- mirr (mirror): (third instar larval stage, in situ reporter) PMID:8582614
- Mob2 (Mob2): (wandering third instar larval stage, in situ reporter)
- mri (mrityu): (third instar larval stage, RNA in situ) PMID:17486548
- mys (myospheroid): (third instar larval stage, RNA in situ) PMID:23560084
- N (Notch): (third instar larval stage, immunohistochemistry) PMID:17014842
- neur (neuralized): (pupal stage P5(ii), in situ reporter) PMID:12606283; (prepupal stage P4(i), in situ reporter) PMID:12606283
- nito (spenito): (third instar larval stage, RNA in situ) PMID:25040100
- O-fut1 (O-fucosyltransferase 1): (larval stage, transcript expression) PMID:12526814
- odd (odd skipped): (third instar larval stage, in situ reporter) PMID:18662773
- Optix (optix): (late third instar larval stage, RNA in situ) PMID:10751176
- Pak3 (Pak3): (wandering third instar larval stage, in situ reporter)
- PI31 (Proteasome inhibitor 31 kDa): (third instar larval stage, RNA in situ) PMID:23560084
- Piezo (piezo): (third instar larval stage, RNA in situ) PMID:23560084
- PRAS40 (Proline-rich Akt substrate 40 kDa): (third instar larval stage, RT-PCR) PMID:22264732
- pros (prospero): (pupal stage P5(ii), immunohistochemistry) PMID:12606283; (pupal stage P5, in situ reporter) PMID:14706701; 1 more
- Prosalpha4 (Proteasome alpha4 subunit): (third instar larval stage, RNA in situ) PMID:16410550
- Prp6 (pre-mRNA processing factor 6): (third instar larval stage, RNA in situ) PMID:23560084
- puc (puckered): (third instar larval stage, in situ reporter) PMID:12324941
- Pura (Puratrophin-1-like): (third instar larval stage, in situ reporter) PMID:31690598
- qsm (quasimodo): (third instar larval stage, in situ reporter) PMID:31690598
- Rbfox1 (RNA-binding Fox protein 1): (third instar larval stage, in situ reporter) PMID:20226779; (third instar larval stage, immunohistochemistry) PMID:20226779; 1 more
- Rfx (Rfx): (P-stage, immunohistochemistry) PMID:11335126
- Rim2 (Replication in mitochondria 2): (third instar larval stage, RNA in situ) PMID:23560084
- rn (rotund): (pupal stage P5(ii), in situ reporter) PMID:24268416; (third instar larval stage, in situ reporter) PMID:26765103; 24 more
- Rpt2 (Regulatory particle triple-A ATPase 2): (third instar larval stage, RNA in situ) PMID:16410550
- RYBP (Ring and YY1 Binding Protein): (third instar larval stage, RNA in situ) PMID:23560084
- sd (scalloped): (wandering third instar larval stage, RNA in situ) PMID:23389965
- sick (sickie): (third instar larval stage, RNA in situ) PMID:23560084
- SoxN (SoxNeuro): (third instar larval stage, immunohistochemistry) PMID:11731252
- Sp1 (Sp1): (third instar larval stage, RNA in situ) PMID:20585625; (larval stage, RNA in situ) PMID:10559487
- ss (spineless): (third instar larval stage, RNA in situ) PMID:9573046; (second instar larval stage, RNA in situ) PMID:9573046; 1 more
- sty (sprouty): (pupal stage P5(ii), in situ reporter) PMID:14706701
- sv (shaven): (larval stage, RNA in situ) PMID:9284046
- svp (seven up): (pupal stage P5(ii), in situ reporter) PMID:12606283
- Tap42 (Two A-associated protein of 42kDa): (third instar larval stage, immunohistochemistry) PMID:22701670
- Ten-m (Tenascin major): (wandering third instar larval stage, immunohistochemistry) PMID:9142491
- Tet (Ten-Eleven Translocation (TET) family protein): (third instar larval stage, RNA in situ) PMID:23560084
- tfc (triforce): (third instar larval stage, RNA in situ) PMID:23560084
- toe (twin of eyg): (third instar larval stage, RNA in situ) PMID:18275947; (third instar larval stage, RNA in situ) PMID:12756177
- tsh (teashirt): (third instar larval stage, in situ reporter) PMID:8582614
- unc-4 (unc-4): (third instar larval stage, in situ reporter) PMID:32216875
- upd1 (unpaired 1): (third instar larval stage, in situ reporter) PMID:9053304
- usp (ultraspiracle): (wandering third instar larval stage, western) PMID:8088449
- vn (vein): (pupal stage P6, in situ reporter) PMID:14706701; (pupal stage P5(ii), in situ reporter) PMID:14706701
- wg (wingless): (late third instar larval stage, RNA in situ) PMID:11335117; (larval stage, in situ reporter) PMID:10625538
- Wnt6 (Wnt oncogene analog 6): (late third instar larval stage, RNA in situ) PMID:11335117
- wol (wollknaeuel): (third instar larval stage, RNA in situ) PMID:12186645
- ytr (yantar): (third instar larval stage, RNA in situ) PMID:23560084
- zfh2 (Zn finger homeodomain 2): (third instar larval stage, RNA in situ) PMID:12186645

Further genes annotated to more specific terms (9):
ds, cv-2, hh, Dfd, DIP-epsilon, nmo, rdx, pb, Dlip3
